PSB 36
Homo sapiens, Probes & Drugs

Targets (8):
- ADORA1 (adenosine A1 receptor): antagonist; biochemical pActivity 9.15
- ADORA2A (adenosine A2a receptor): antagonist; biochemical pActivity 6.01
- ADORA2B (adenosine A2b receptor): antagonist; biochemical pActivity 6.73
- ADORA3 (adenosine A3 receptor): antagonist; biochemical pActivity 5.64
- KMT2A (lysine methyltransferase 2A): biochemical pActivity 4.65
- MAPT (microtubule associated protein tau): biochemical pActivity 5.1
- MEN1 (menin 1): biochemical pActivity 4.65
- RORC (RAR related orphan receptor C): biochemical pActivity 7.2
